positive regulation of neutrophil extravasation
Danio rerio, Gene Ontology annotations

Any process that activates or increases the frequency, rate or extent of neutrophil extravasation.

Identifier: GO:2000391
Parent terms: is a positive regulation of cellular extravasation; is a positive regulation of neutrophil migration; is a regulation of neutrophil extravasation
Regulates: positively regulates neutrophil extravasation
Aspect: biological process
Evidence codes: ISS sequence or structural similarity

Genes annotated directly (1):
- ripor2 (RHO family interacting cell polarization regulator 2): involved in, ISS
